Organism: Danio rerio
Source: Alliance of Genome Resources curated wild-type expression
Aspect: zebrafish anatomy

Genes expressed here (5):
- met (MET proto-oncogene, receptor tyrosine kinase): (Hatching:Long-pec, RNA in situ) PMID:34435397
- lbx1a (ladybird homeobox 1a): (Hatching:Long-pec, RNA in situ) PMID:34435397
- pax3b (paired box 3b): (Hatching:Long-pec, RNA in situ) PMID:34435397
- pax3a (paired box 3a): (Hatching:Long-pec, RNA in situ) PMID:34435397
- myog (myogenin): (Hatching:Long-pec, RNA in situ) PMID:34435397

Structure: primitive pectoral fin abductor
Abductor that originates at the cleithrum the muscle fibers run in sheets along the endoskeletal disk extending dorsally and caudally from its base. Distally, the muscles insert onto the fin membrane.
Identifier: ZFA:0005651
Parent terms: is a abductor muscle
